# Language Development Disorders

Organism: Homo sapiens
Source: miEAA, miRWalk Diseases mature

microRNAs (1):
hsa-miR-137-3p
